Organism: Xenopus tropicalis
Source: Gene Ontology annotations
Aspect: biological process
Evidence codes: IEA electronic annotation

Genes annotated directly (1):
- focad (focadhesin): acts upstream of or within, IEA

Further genes annotated to more specific terms (4):
- bcdin3d (BCDIN3 domain containing RNA methyltransfease)
- dnd1 (DND microRNA-mediated repression inhibitor 1)
- fmr1 (fragile X messenger ribonucleoprotein 1)
- mael (maelstrom spermatogenic transposon silencer)

GO term: regulation of post-transcriptional gene silencing
Any process that modulates the frequency, rate or extent of the inactivation of gene expression by a posttranscriptional mechanism.
Identifier: GO:0060147
Synonyms: regulation of posttranscriptional gene silencing
Parent terms: is a regulation of gene expression
Regulates: regulates post-transcriptional gene silencing
Child terms with annotated genes: positive regulation of post-transcriptional gene silencing (1); negative regulation of post-transcriptional gene silencing (3); regulation of post-transcriptional gene silencing by regulatory ncRNA (4)
